NKX6-3 (NK6 homeobox 3)
Homo sapiens, ChEA3 tissue library, lung

Content: genes co-expressed with the factor in samples of this tissue

Co-expressed genes (300):
AP001425.14, RP11-60C6.3, BSNDP4, RP4-555N2.4, AC012075.1, OR4C9P, RP3-492P14.2, PRSS58, RP11-335L23.2, CTC-235G5.2, AC079776.6, CTD-2564P9.3, RP4-614C10.3, OR4A46P, RP11-983G14.2, EXTL2P1, RP11-603B13.1, VN1R70P, AC007115.3, FAM90A6P, IGHEP1, CH507-236L23.4, FAF2P1, OR52E6, SCGB1D1,
RP11-775A1.2, OR5L2, AC063976.1, RP11-382F24.1, RP11-61D1.3, USP17L18, AC006022.4, CSHL1, SPPL2C, OR4A43P, ACTRT1, MTND2P11, EEF1DP8, RP11-589F4.2, AC073135.2, CRYAA, RP11-296C13.1, RP11-127H13.1, SETP15, RP11-983G14.5, RAB42P1, ST13P14, SAPCD2P4, MMP26, OR4C14P,
RP13-977E11.1, AC062016.3, RP11-59E19.3, RP11-659P15.2, TACC1P1, ICE2P2, C7orf33, CLDN17, OR4A18P, RP11-810K23.10, ZNF285CP, SPMIP7, MRGPRX4, OR11H6, RAC1P8, RP11-278L15.3, CCNB2P1, KRTAP4-6, FAM47C, OR9L1P, OR1G1, CCDC166, PABPC1L2B, KRTAP12-2, MTCYBP29,
ANKRD26P2, OR11H4, OR6B2, VN1R96P, RP11-68L18.2, TRIM43CP, CTC-344H19.6, RP11-314A15.2, MTND4P34, TUBA3GP, MTND5P23, OR2M5, OR2M4, AC018634.9, RP1-272E8.2, LL0XNC01-221F2.2, SLITRK2, RP11-158N24.1, RP3-347M6.2, CICP18, OR9A1P, RP11-521C20.1, OR10A2, RP11-449H3.1, UGT2B26P,
FGF3, UBTFL5, SSU72L2, ANHX, PTCD2P2, ASNSP6, RP11-123G9.1, MYCLP2, RP11-368M16.10, PPP1R26P4, OR11K2P, RP3-468B3.4, RP5-996D20.3, RP11-107P7.2, RP13-359K18.1, SEPHS1P6, RPSAP32, RESP18, POM121L8P, RP11-282M16.1, CTC-209L16.1, MGAT2P2, RP11-321E2.8, DUX4L20, DUX4L22,
DUX4L23, DUX4L24, RP11-366N18.2, AC111200.7, OR8A3P, RP11-638L3.2, OR5M8, TGM7, TUBBP11, NENFP3, RP11-651J20.1, FAM166AP1, OR4V1P, IFNWP18, RP11-641C17.4, RP11-769N21.2, GPRASP3P1, OR4A50P, CENPUP1, RP11-463J7.1, MTCYBP15, OR7E121P, PHB1P17, PGAM3P, TRPC7,
CYP11B2, GHC-602D8.2, AC092646.1, RP11-545A16.3, PRM1, UGT2B25P, RP11-399D15.1, AC004837.3, Z84721.4, RP11-323K10.1, AF003529.2, RP11-386I14.2, RP11-216F5.1, RP11-278L15.4, RP11-614F17.1, RP1-37N7.6, HNRNPCP9, RP11-646J21.7, OR52H1, OR5AQ1P, OR52M2P, AC010153.3, RP11-500M10.1, CTD-2336H13.1, RAET1M,
CEACAM18, AC092170.1, NMNAT1P2, RP11-56P9.11, FAM47B, ZNF648, EIF4EBP2P3, TNP2, IGHV3-57, FNDC3CP, RP11-54P19.1, OR51B2, NEK4P3, PVALEF, OR10AG1, CTD-2350C19.5, RP11-1360M22.2, SIGLEC28P, OR1X5P, CDK2AP2P3, RP11-172C16.5, OR4G1P, CTAGE14P, CER1, LRIT1,
RP11-119H12.3, GCSHP1, MTND5P18, OSBPL9P4, TMCO5A, IL22RA2, OR2Y1, TRIM60P19, MTHFD2P6, SLC38A8, OR51A6P, IFNNP, CNN2P8, OR4D7P, LARP7P4, OR5B17, DRD5P2, AC004062.2, CTD-2343P13.1, AKR7A2P1, MTND1P31, OR9G1, RP11-529P9.1, RP11-307E17.9, AC003682.17,
BTN1A1, YRDCP3, RP11-438N5.4, FTH1P27, HM190170.1, CLDN25, RP11-756D7.1, RP11-485C11.1, OR10J5, PMPCAP1, CICP11, OR5H5P, OR4E1, RP1-300I2.2, SNX18P14, RP11-643A5.1, OR5M9, ASNSP3, RIT2, RP11-810K23.6, BRD7P5, RP11-813N20.2, ARHGAP42P3, REXO1L5P, FAM90A27P,
RP11-613G13.1, APOOP4, AGGF1P7, LARP1BP3, RP11-554D14.1, RP11-216M21.4, AC016907.2, RP11-126O22.4, PDYN, MTCO1P8, KCNK4, MTCYBP8, RP11-432M8.16, RP11-670N15.2, RNASEH2B, STIP1P3, ABC9-43961700F1.1, AGGF1P4, NPIPB8, KRTAP6-3, NAP1L4P2, RP11-377H23.1, GLRA2, RP11-707M1.9, OR6C74,
RP11-392L5.2, SOD2P1, MTND1P5, SALL4P2, RP11-536C10.20, MTND3P5, SPEM2, SPATA31D2P, RP11-25C15.1, MTCO2P18, CXADRP1, RP11-149F8.3, RP11-232D9.2, EXOGP1, OR13D2P, CTB-49A3.1, OR10G8, TMEM196, OR6C5P, CHST5, GOLGA6B, MTND5P34, CKAP2P1, SLC9B1P2, CTD-2355J17.2
